hypothalamus medial zone
Mus musculus, Alliance of Genome Resources curated wild-type expression

Identifier: EMAPA:35419
Parent terms: part of hypothalamus
Child terms with annotated genes: dorsomedial hypothalamic nucleus (55); hypothalamus medial zone tuberal area (65); medial preoptic area (32); suprachiasmatic nucleus (56); retrochiasmatic area (3); premammillary nucleus (2)
Aspect: anatomical structure

Genes expressed here (8):
- Gabrb3 (GABRB3, gamma-aminobutyric acid type A receptor subunit beta 3): (TS23, immunohistochemistry) PMID:10022198
- Htr1a (5-hydroxytryptamine (serotonin) receptor 1A): (TS24, RNA in situ) PMID:16824687; (TS22, RNA in situ) PMID:16824687
- Htr1b (5-hydroxytryptamine (serotonin) receptor 1B): (TS22, RNA in situ) PMID:16824687
- Htr1d (5-hydroxytryptamine (serotonin) receptor 1D): (TS24, RNA in situ) PMID:16824687; (TS22, RNA in situ) PMID:16824687
- Htr1f (5-hydroxytryptamine (serotonin) receptor 1F): (TS22, RNA in situ) PMID:16824687
- Lingo1 (leucine rich repeat and Ig domain containing 1): (TS27, immunohistochemistry) PMID:18186492; (TS28, immunohistochemistry) PMID:18186492
- Nlgn3 (neuroligin 3): (TS22, immunohistochemistry) PMID:36810932
- Plxnd1 (plexin D1): (TS22, immunohistochemistry) PMID:36810932

Further genes annotated to more specific terms (143):
Abtb2, Adam11, Ahi1, Amhr2, Ankfn1, Atp9b, Atrnl1, Avp, Bsg, Bst1, Btg2, Camk1g, Cbln1, Cbln2, Cbln4, Cckar, Cdh12, Cdh22, Cited1, Cnr1, Cntn5, Cntn6, Crhr2, Cygb, Dlx2,
Dlx5, Dmrtb1, Efna5, Elmo1, Elmo2, Epha5, Esr1, Eva1c, Fam237a, Fgf15, Flt3, Fos, Fstl1, Gabre, Gad1, Gal, Ghrh, Gnrh1, Gpr155, Gpr26, Gpr50, Gzmk, Herc2, Hip1r, Hmx3,
Hrk, Kcnip1, Kcnip2, Kcnip3, Kcnip4, Kirrel3, Lepr, Lhx1, Lhx8, Lhx9, Lmo4, Lsamp, Manf, Mc3r, Mecp2, Med1, Mir7-1, Mir7-2, Mir7b, Mirlet7d, Msi1, Msi2, Myoc, Ndn, Nexmif,
Nkx1-2, Nos1, Npc1, Npvf, Npy, Npy1r, Nr0b1, Nr4a1, Nrip1, Nxph4, Olfm1, Olig2, Opn4, Oxt, Pax2, Peg3, Per1, Pgr, Plagl1, Plp1, Pou2f2, Pou3f1, Pou3f3, Prdm12, Prkaca,
Prkacb, Prkar1a, Prkar1b, Prkar2a, Prkar2b, Prmt8, Prokr2, Prox1, Rbfox3, Rora, Rorb, Rtn4, Scg5, Six3, Six6, Slc17a5, Slc17a6, Slc29a4, Slc32a1, Sorcs3, Sox14, Sox2, Sox3, Sox5, Stk17b,
Sv2a, Tafa1, Tbx3, Tcf12, Th, Timeless, Tipin, Tmeff1, Trerf1, Trim25, Tspyl2, Tub, Usp8, Vax1, Vip, Wfs1, Zfhx2, Zfhx3
